Organism: Gallus gallus
Source: Gene Ontology annotations
Aspect: biological process
Evidence codes: IEA electronic annotation

Genes annotated directly (1):
- ADSL (adenylosuccinate lyase): involved in, IEA

Further genes annotated to more specific terms (76):
A0A8V0Z941, A0A8V1ACL2, ADA, ADCY1, ADCY2, ADCY3, ADCY5, ADCY6, ADCY7, ADCY8, ADCY9, ADK, ADSS1, ADSS2, AK1, AK2, AK3, AK4, AMPD1, AMPD2, AMPD3, APRT, APRTL, ATIC, ATP5B,
ATP5C1, ATP5D, ATP5E, ATP5F1AW, ATP5F1AZ, ATP5G1, ATP5G2, ATP5G3, ATP5H, ATP5I, ATP5J, ATP5J2, ATP5L, ATP5O, ATP5PB, CKB, COX11, FAM210B, GART, GARTL, GMPS, GUCY1A2, GUCY1A3, GUCY1B3, GUCY1B4,
GUCY2C, GUCY2D, HPRT1, IMPDH2, LOC107055115, LOC431640, LOC769866, MT-ATP6, MT-ATP8, MTNAP1, NME1, NME2, NME3, NME5, NME6, NME7, NME8, NPPA, NPPC, NPR2, NUDT2, PAICS, PAPSS1, PAPSS2, PPAT,
STOML2

GO term: purine ribonucleotide biosynthetic process
The chemical reactions and pathways resulting in the formation of a purine ribonucleotide, a compound consisting of ribonucleoside (a purine base linked to a ribose sugar) esterified with a phosphate group at either the 3' or 5'-hydroxyl group of the sugar.
Identifier: GO:0009152
Synonyms: purine ribonucleotide anabolism; purine ribonucleotide biosynthesis; purine ribonucleotide formation; purine ribonucleotide synthesis
Parent terms: is a purine nucleotide biosynthetic process; is a purine ribonucleotide metabolic process; is a ribonucleotide biosynthetic process
Child terms with annotated genes: AMP biosynthetic process (11); cAMP biosynthetic process (8); ADP biosynthetic process (4); GMP biosynthetic process (11); cGMP biosynthetic process (12); GTP biosynthetic process (8); IMP biosynthetic process (12); ATP biosynthetic process (24); GDP biosynthetic process (1); 3'-phosphoadenosine 5'-phosphosulfate biosynthetic process (2); XMP biosynthetic process (5); purine ribonucleotide salvage (11)
